# Abnormality of the mitochondrion

Organism: Homo sapiens
Source: Human Phenotype Ontology gene annotations

An anomaly of the mitochondrion, the membranous cytoplasmic organelle the interior of which is subdivided by cristae. The mitochondrion is a self replicating organelle that is the site of tissue respiration.

Genes with this phenotype in their diseases (12):
- DNM1L (dynamin 1L): DNM1L-related encephalopathy due to mitochondrial and peroxisomal fission defect (ORPHA:330050, very frequent)
- GNE (glucosamine (UDP-N-acetyl)-2-epimerase/N-acetylmannosamine kinase): Sialuria (ORPHA:3166, very frequent)
- LIG3 (DNA ligase 3): Mitochondrial neurogastrointestinal encephalomyopathy (ORPHA:298, frequent)
- PEX5 (peroxisomal biogenesis factor 5): peroxisome biogenesis disorder 2A (Zellweger) (OMIM:214110)
- PIGA (phosphatidylinositol glycan anchor biosynthesis class A): multiple congenital anomalies-hypotonia-seizures syndrome 2 (OMIM:300868, 1/1)
- POLG (DNA polymerase gamma, catalytic subunit): Mitochondrial neurogastrointestinal encephalomyopathy (ORPHA:298, frequent); Autosomal dominant progressive external ophthalmoplegia (ORPHA:254892, frequent)
- POLG2 (DNA polymerase gamma 2, accessory subunit): Autosomal dominant progressive external ophthalmoplegia (ORPHA:254892, frequent)
- RRM2B (ribonucleotide reductase regulatory TP53 inducible subunit M2B): Mitochondrial neurogastrointestinal encephalomyopathy (ORPHA:298, frequent); Autosomal dominant progressive external ophthalmoplegia (ORPHA:254892, frequent)
- SLC25A3 (solute carrier family 25 member 3): Cardiomyopathy-hypotonia-lactic acidosis syndrome (ORPHA:91130, very frequent)
- SLC25A4 (solute carrier family 25 member 4): Autosomal dominant progressive external ophthalmoplegia (ORPHA:254892, frequent)
- TWNK (twinkle mtDNA helicase): Autosomal dominant progressive external ophthalmoplegia (ORPHA:254892, frequent)
- TYMP (thymidine phosphorylase): Mitochondrial neurogastrointestinal encephalomyopathy (ORPHA:298, frequent)

Further genes annotated to more specific terms (235):
PUS1 TEFM HIBCH FLVCR1 COX4I1 COA8 EARS2 GLRX5 ACADM MRPL39 GFER ETFDH YARS2 ATPAF2 NDUFV1 AFG3L2 LRPPRC MYH7 DNA2 PNPT1 FBXL4 MT-TS2 UQCC3 SCN4A NDUFAF4
MT-CO3 SQSTM1 ISCA2 MT-ND4L PTPMT1 NDUFS2 NUBPL MT-TN MRM2 GGPS1 MTRFR COX16 MT-TE MIEF2 NDUFS1 FDXR CYBB MT-ND4 MECR FOXRED1 TARDBP NDUFAF8 RCC1 EHHADH AIFM1
TRMT5 NDUFAF5 MCCC1 NDUFC2 TRMU PDHA1 MT-TQ MT-CO1 GTPBP3 GUK1 ELAC2 SCO1 TTC19 NDUFAF6 LIAS NDUFA9 DNMT1 IARS2 ETFB SLC25A26 SLC3A1 TIMM22 QRSL1 MRPS23 CHCHD10
TRIT1 DLAT NEB UQCRQ NDUFA1 NDUFA6 TXN2 MT-TL1 NADK2 SPG7 NDUFA8 MT-ND6 PET117 TRMT10C NDUFAF3 PET100 TTN SLC22A5 NDUFS7 UQCC2 ETFA OPA1 NDUFAF1 CHKB SCO2
ISCU COX18 ACAD9 BOLA3 MRPL12 ACAD8 MTFMT LYRM4 COX6A2 SDHB HSD17B10 PTCD3 NDUFS6 MT-TL2 BCS1L TBK1 MRPS14 AARS2 HADHA COA5 TAFAZZIN ECHS1 TFAM PDHX MMP1
NDUFA10 GFM1 UQCRB PPM1B NDUFS8 COX5A VARS2 FDX2 GFM2 GATC NDUFS4 MCCC2 C1QBP NSUN3 TOP3A PDHB COQ4 IBA57 TIMM50 NDUFAF2 ATP5F1A MT-TH FH TMEM70 MT-TF
SLC25A20 MT-TS1 CYC1 NDUFA2 CARS2 NDUFV2 COA3 HADH AHDC1 CAMKMT PDP1 SLC34A1 NARS2 FASTKD5 UQCRH SUCLA2 MT-ND1 MRPS25 NDUFB8 MRPS22 MRPS16 GYG1 KARS1 CYBA TSFM
TMEM126B AK2 ATP5F1E MT-ND5 MT-CO2 NDUFS3 HMGCL FUS SDHA COXFA4 NDUFB3 COX20 FXN AGK COA6 NAXD CTNS RARS2 COL7A1 SLC39A8 MT-ATP6 TK2 MYH14 SFXN4 NDUFA13
NFU1 NDUFA12 MT-TW DGUOK NDUFA11 SUCLG1 DLD NDUFB10 CRLS1 TAMM41 SLC25A10 ATP5F1D MT-ND2 CYP27A1 MT-ND3 PREPL NDUFB9 GATM VCP ACADVL NDUFB11 TIMMDC1 FLAD1 NDUFB7 MFF
SDHD MT-CYB DNAJC30 CPT2 RRM1 MGME1 NFS1 LYRM7 MTO1 MPV17

Identifier: HP:0012103
Parent terms: is a Abnormal cellular physiology
Child terms with annotated genes: Abnormality of mitochondrial metabolism (228); Abnormal mitochondrial morphology (26)
